Organism: Danio rerio
Source: ZFIN single-gene phenotypes, by affected structure or process
Aspect: biological process

Genes whose perturbation gives this phenotype (1):
- tdrd1 (tudor domain containing 1): (disrupted) tdrd1<fh244/fh244> ZDB-PUB-110713-60

Phenotype: nuclear pore localization
Any process in which nuclear pores are transported to, or maintained in, a specific location.
Identifier: GO:0051664
Synonyms: establishment and maintenance of nuclear pore localization; nuclear pore localisation
Parent terms: is a nucleus organization; is a protein-containing complex localization; is a localization within membrane
